Goldenhar syndrome
Rattus norvegicus, Rat Genome Database disease ontology annotations

A syndrome that is characterized by incomplete development of the ear, nose, soft palate, lip, and mandible. It is associated with anomalous development of the first branchial arch and second branchial arch.

Identifier: DOID:2907
Synonyms: CFM1; Craniofacial Microsomia; craniofacial microsomia 1; craniofacial microsomias; Facioauriculovertebral Dysplasia; facioauriculovertebral dysplasias
Parent terms: is a syndrome; is a Mandibulofacial Dysostosis
Evidence codes: ISO sequence orthology; ISS sequence or structural similarity

Genes annotated directly (7):
- Chaf1a (chromatin assembly factor 1 subunit A): ISO from ClinVar PMID:25741868
- Foxi3 (forkhead box I3): ISO from ClinVar PMID:28492532; ISS from MouseDO
- Frk (fyn-related Src family tyrosine kinase): ISO from ClinVar
- Pax1 (paired box 1): ISO from ClinVar
- Sf3b2 (splicing factor 3b, subunit 2): ISO from CTD; ISO from OMIM; ISO from ClinVar PMID:25741868
- Zic3 (Zic family zinc finger 3): ISS from MouseDO
- Zyg11b (zyg-11 family member B, cell cycle regulator): ISO from ClinVar PMID:25741868
